# thinning

Organism: Homo sapiens
Source: Harmonizome dataset GeneRIF Biological Term Annotations
Set type: biological term
Association: gene-biological term associations from literature-supported statements describing functions of genes
Measurement: association by literature curation

Genes (20):
- DAOA (D-amino acid oxidase activator)
- ACTB (actin beta)
- CNR1 (cannabinoid receptor 1)
- C1QTNF5 (C1q and TNF related 5)
- LEP (leptin)
- GRM6 (glutamate metabotropic receptor 6)
- RLBP1 (retinaldehyde binding protein 1)
- GRK1 (G protein-coupled receptor kinase 1)
- APOE (apolipoprotein E)
- ADGRV1 (adhesion G protein-coupled receptor V1)
- SNCA (synuclein alpha)
- SPG11 (SPG11 vesicle trafficking associated, spatacsin)
- GBA1 (glucosylceramidase beta 1)
- P2RX5 (purinergic receptor P2X 5)
- NFE2L2 (NFE2 like bZIP transcription factor 2)
- COL5A1 (collagen type V alpha 1 chain)
- USH2A (usherin)
- DRD4 (dopamine receptor D4)
- GRN (granulin precursor)
- ANK3 (ankyrin 3)
